Organism: Homo sapiens
Source: miEAA, miRTarBase mature

microRNAs (117):
- hsa-miR-6810-5p
- hsa-miR-6832-3p
- hsa-miR-548a-3p
- hsa-miR-6873-3p
- hsa-miR-548az-3p
- hsa-miR-574-5p
- hsa-miR-6760-5p
- hsa-miR-27a-3p
- hsa-miR-548f-3p
- hsa-miR-6763-5p
- hsa-miR-4670-3p
- hsa-miR-6817-3p
- hsa-miR-4286
- hsa-miR-7110-3p
- hsa-miR-409-3p
- hsa-miR-190a-3p
- hsa-miR-526b-5p
- hsa-miR-548b-5p
- hsa-miR-5580-3p
- hsa-miR-27b-3p
- hsa-miR-548e-3p
- hsa-miR-6716-5p
- hsa-miR-513a-5p
- hsa-miR-206
- hsa-miR-4696
- hsa-miR-6867-5p
- hsa-miR-6749-3p
- hsa-miR-577
- hsa-miR-548o-5p
- hsa-miR-181b-5p
- hsa-miR-548l
- hsa-miR-329-3p
- hsa-miR-6833-3p
- hsa-miR-6809-3p
- hsa-miR-1-3p
- hsa-miR-5582-3p
- hsa-miR-432-5p
- hsa-miR-361-3p
- hsa-miR-548h-5p
- hsa-miR-217-5p
- hsa-miR-3941
- hsa-miR-548ay-5p
- hsa-miR-548aq-5p
- hsa-miR-383-5p
- hsa-miR-4772-5p
- hsa-miR-1277-5p
- hsa-miR-6768-5p
- hsa-miR-4685-3p
- hsa-miR-362-3p
- hsa-miR-1306-5p
- hsa-miR-3681-3p
- hsa-miR-548ar-3p
- hsa-miR-548bb-5p
- hsa-miR-6780b-5p
- hsa-miR-128-3p
- hsa-miR-5193
- hsa-miR-6857-5p
- hsa-miR-2110
- hsa-miR-548as-5p
- hsa-miR-4768-5p
- hsa-miR-4672
- hsa-miR-548a-5p
- hsa-miR-8064
- hsa-miR-26b-5p
- hsa-miR-4764-5p
- hsa-miR-578
- hsa-miR-4287
- hsa-miR-29a-5p
- hsa-miR-340-5p
- hsa-miR-432-3p
- hsa-miR-4725-3p
- hsa-miR-559
- hsa-miR-329-5p
- hsa-miR-548y
- hsa-miR-4762-3p
- hsa-miR-142-5p
- hsa-miR-603
- hsa-miR-548c-5p
- hsa-miR-4640-5p
- hsa-miR-5681b
- hsa-miR-548am-5p
- hsa-miR-548au-5p
- hsa-miR-548k
- hsa-miR-548d-5p
- hsa-miR-511-3p
- hsa-miR-4302
- hsa-miR-204-5p
- hsa-miR-8485
- hsa-miR-335-5p
- hsa-miR-4271
- hsa-miR-4683
- hsa-miR-4691-5p
- hsa-miR-548ab
- hsa-miR-548ap-5p
- hsa-miR-450a-2-3p
- hsa-miR-613
- hsa-miR-216a-3p
- hsa-miR-548ad-5p
- hsa-miR-548ak
- hsa-miR-548j-5p
- hsa-miR-548w
- hsa-miR-4789-5p
- hsa-miR-3177-5p
- hsa-miR-21-5p
- hsa-miR-6792-3p
- hsa-miR-548i
- hsa-miR-4726-5p
- hsa-miR-144-3p
- hsa-miR-548av-5p
- hsa-miR-7515
- hsa-miR-410-3p
- hsa-miR-548ae-5p
- hsa-miR-3150a-3p
- hsa-miR-548ar-5p
- hsa-miR-211-5p
- hsa-miR-8054
- hsa-miR-5590-3p

microRNA set: ZBTB20
